# CDH11

Organism: Homo sapiens
Source: miEAA, miRTarBase mature

microRNAs (4):
hsa-miR-27b-3p hsa-miR-335-5p hsa-miR-124-3p hsa-miR-200c-3p
